Organism: Homo sapiens
Source: Gene Ontology annotations
Aspect: biological process
Evidence codes: IC inferred by curator; IDA direct assay; IMP mutant phenotype; NAS non-traceable author statement

Genes annotated directly (2):
- XPO5 (exportin 5): involved in, IMP PMID:14681208; IDA PMID:15613540; NAS PMID:19965479
- RAN (RAN, member RAS oncogene family): involved in, IC PMID:14681208

GO term: pre-miRNA export from nucleus
Transport of pre-microRNAs (pre-miRNAs) from the nucleus to the cytoplasm. Pre-miRNAs are a ~60-70 nucleotide stem loop intermediate in miRNA production, produced by the nuclear cleavage of a primary miRNA (pri-mRNA) transcript. Pre-miRNAs are transported from the nucleus to the cytoplasm where further cleavage occurs to produce a mature miRNA product.
Identifier: GO:0035281
Synonyms: pre-microRNA export from cell nucleus; pre-microRNA export out of nucleus; pre-microRNA transport from nucleus to cytoplasm; pre-microRNA-nucleus export
Parent terms: is a RNA export from nucleus; part of miRNA-mediated post-transcriptional gene silencing
